Set: MP:0003396 abnormal embryonic hematopoiesis
Species: Mus musculus
Database: Enrichr library MGI Mammalian Phenotype 2017
Set type: genes associated with a phenotype

Genes (31):
Npm1, Rapgef2, Sox17, Casp8, Gata2, Plcg1, Ubc, Pdgfrb, Lfng, Lmo2, Hus1, Tsc2, Abcb10, Smad5, Ncoa6, Alas2, Nkx2-5, Brd1, Ebp, Eng, Fen1, Itga2b, Klf6, Zfat, Tgfb1,
Birc6, Tgfbr2, Zfp36l2, Cbfb, Runx1, THUMPD3-AS1
